# L3 larva Ce

Organism: Caenorhabditis briggsae
Source: WormBase development annotations

The third stage larva. At 25 Centigrade, it ranges 32.5-40 hours after fertilization, 18.5-26 hours after hatch.

Genes expressed at this stage (1):
- CBG11663: WBPaper00035320

Identifier: WBls:0000035
Parent terms: is a L3; part of larva Ce
